Organism: Saccharomyces cerevisiae S288C
Source: Alliance of Genome Resources disease annotations
Evidence codes: IEA electronic annotation

Associated genes (1):
- STE4 (G protein subunit beta): implicated via orthology, IEA based on GNB4 (Hsa)

Disease: Charcot-Marie-Tooth disease dominant intermediate F
A Charcot-Marie-Tooth disease intermediate type that has material basis in heterozygous mutation in the GNB4 gene on chromosome 3q28.
Identifier: DOID:0110206
Synonyms: autosomal dominant intermediate Charcot-Marie-Tooth disease type F; CMTDIF; GNB4-RELATED CONDITION
Parent terms: is a Charcot-Marie-Tooth disease intermediate type; is a autosomal dominant disease
